Gene list: PMC4148445-ppat.1004345.s003.xlsx-Supplementary Table S1 476 UP i-Gene Symbol
Species: Homo sapiens
Database: Enrichr library Rummagene signatures
Study: PMC4148445
Set type: gene sets mined from supplementary tables of open-access papers
Resource: https://rummagene.com/

Labelled up (198):
A2M AGPAT4 AKT3 ALPK2 ANP32E ARHGAP6 ARHGEF12 ATM ATP5F1E ATP5F1EP2 ATPSCKMT ATXN1 AVPR1A BBIP1 BBOF1 BBS7 CABP5 CADM1 CBR4 CCDC32 CCDC91 CDC14B CDC14C CHD2 CLEC2D
CLU COPA CTDSPL CTSB CTTN CWF19L1 DDX17 DES DNAJC24 DNAJC6 DTWD1 EGFL6 EHD3 EIF5A EIF5AL1 ELOVL7 EPB41L4A F13A1 FAM162A FAM3B FBXO32 FBXW2 FECH FGF2 FGFR2
FIGN FOLR2 FOLR3 FRMD3 FUBP3 FUS GATA6 GFM1 GLB1L3 GNAO1 GNAZ GOLGA4 GREB1 GYPA GYPB GYPE HELLS HIVEP3 HSPD1 HYCC2 ICAM4 IFT80 IL23A INTS14 IQGAP2
ITGB1 ITGB3 KIF1B KLRG1 LRRFIP2 MAF MARK3 MBTD1 MCTP1 MLF1 MMD MPHOSPH8 MPL MRE11 MRPL30 MXRA7 MYLK MYNN MYOT NAPB NCKAP1 NF1 NKTR NPHP1 NRG1
NSF NUAK1 NXPE3 OARD1 ORMDL1 OSBP OSBP2 PAPOLA PCYT1B PDGFA PDGFD PEAR1 PF4 PF4V1 PGM5 PHACTR2 PLA2G4C PLD1 PLEKHA2 PPBP PREPL PROS1 PRSS23 PSIP1 PZP
RALGAPA1 RAPGEF2 RBL1 RBM14 RBM14-RBM4 RICTOR RNASE1 RNASEH1 RNF125 RSU1 SAMD3 SARDH SATB2 SCN8A SCUBE3 SESN3 SH3RF2 SHOX2 SLAIN2 SLC14A1 SLC17A5 SLC1A7 SLC2A1 SLC35G2 SLC3A1
SLC8A3 SMAD1 SNX24 SPEF2 SRGAP2 STYK1 SV2C SYNM SYTL2 SYTL3 TCEA1 TENT5C TFAP2A TFPI TGIF1 THADA THRAP3 TIMM8A TLK1 TMCC2 TMPRSS3 TNFRSF9 TNFSF9 TPBG TREML1
TRMT2B TRPC3 TSPAN2 TTLL3 TUBB1 UBE2D3 UBE2H UBE3B VWDE XK ZBTB1 ZBTB39 ZBTB44 ZBTB7A ZNF107 ZNF208 ZNF280C ZNF493 ZNF532 ZNF600 ZNF729 ZNF91 ZNF99
